Organ dysfunction syndrome
Homo sapiens, DisGeNET, all sources

UMLS: C0342953
Class: Disease or Syndrome

Score below 0.1, mostly text-mined (17):
IL6, TLR4, HSPA4, IL10, TNF, AGER, ANGPT1, HMGB1, CXCL8, LBP, LTA, SERPINE1, TGFB1, PART1, TLR9, TRPM7, TNIP2
